# Meg3

Organism: Homo sapiens
Source: miEAA, NPInter mature

microRNAs (9):
hsa-miR-140-3p, hsa-miR-494-3p, hsa-miR-499a-3p, hsa-miR-182-3p, hsa-miR-141-3p, hsa-miR-21-3p, hsa-miR-212-5p, hsa-miR-208a-3p, hsa-miR-1297
